# DU145 PROSTATE

Organism: Homo sapiens
Source: Enrichr library Cancer Cell Line Encyclopedia
Set type: genes highly expressed in a cancer cell line relative to other lines
Resource: https://portals.broadinstitute.org/ccle/home

Genes (36):
- SFTA3 (surfactant associated 3)
- TMX1 (thioredoxin related transmembrane protein 1)
- NLRP12 (NLR family pyrin domain containing 12)
- IL31RA (interleukin 31 receptor A)
- GKN2 (gastrokine 2)
- KCNQ3 (potassium voltage-gated channel subfamily Q member 3)
- PEX26 (peroxisomal biogenesis factor 26)
- AP4S1 (adaptor related protein complex 4 subunit sigma 1)
- OOEP (oocyte expressed protein)
- SHOC1 (shortage in chiasmata 1)
- SACK1A (scaffolding CK1 anchoring protein A)
- PGM5-AS1 (PGM5 antisense RNA 1)
- SFTA1P (surfactant associated 1, lncRNA)
- ZNF391 (zinc finger protein 391)
- BRDT (bromodomain testis associated)
- HAUS2 (HAUS augmin like complex subunit 2)
- SLC25A21 (solute carrier family 25 member 21)
- AKR1E2 (aldo-keto reductase family 1 member E2)
- STRN3 (striatin 3)
- SCFD1 (sec1 family domain containing 1)
- TKTL1 (transketolase like 1)
- LRRC20 (leucine rich repeat containing 20)
- MGAT2 (alpha-1,6-mannosyl-glycoprotein 2-beta-N-acetylglucosaminyltransferase)
- TXNRD2 (thioredoxin reductase 2)
- SLC17A8 (solute carrier family 17 member 8)
- DNAJC28 (DnaJ heat shock protein family (Hsp40) member C28)
- NKX2-1 (NK2 homeobox 1)
- SARNP (SAP domain containing ribonucleoprotein)
- ARHGEF26 (Rho guanine nucleotide exchange factor 26)
- LMO3 (LIM domain only 3)
- LOC100287558
- CIMIP2B (ciliary microtubule inner protein 2B)
- MFF (mitochondrial fission factor)
- ZNF560 (zinc finger protein 560)
- PNLIPRP2 (pancreatic lipase related protein 2 (gene/pseudogene))
- HECTD1 (HECT domain E3 ubiquitin protein ligase 1)
